Gene signatures from one study
Organism: Homo sapiens
Source: MSigDB 2026.2.Hs, chemical and genetic perturbations
Publication: Rashi-Elkeles S et al., PMID 16314843
Datasets: GSE2118

The ATM protein kinase, functionally missing in patients with the human genetic disorder ataxia-telangiectasia, is a master regulator of the cellular network induced by DNA double-strand breaks. The ATM gene is also frequently mutated in sporadic cancers of lymphoid origin. Here, we applied a functional genomics approach that combined gene expression profiling and computational promoter analysis to obtain global dissection of the transcriptional response to ionizing radiation in murine lymphoid tissue. Cluster analysis revealed a prominent pattern characterizing dozens of genes whose response to irradiation was Atm-dependent. Computational analysis identified significant enrichment of the binding site signatures of NF-kappaB and p53 among promoters of these genes, pointing to the major role of these two transcription factors in mediating the Atm-dependent transcriptional response in the irradiated lymphoid tissue. Examination of the response showed that pro- and antiapoptotic signals were simultaneously induced, with the proapoptotic pathway mediated by p53 targets, and the prosurvival pathway by NF-kappaB targets. These findings further elucidate the molecular network induced by IR, point to novel putative NF-kappaB targets, and suggest a mechanistic model for cellular balancing between pro- and antiapoptotic signals induced by IR in lymphoid tissues, which has implications for cancer management. The emerging model suggests that restoring the p53-mediated apoptotic arm while blocking the NF-kappaB-mediated prosurvival arm could effectively increase the radiosensitivity of lymphoid tumors.

RASHI_NFKB1_TARGETS
Known and putative targets of NFKB1 identified among the ATM dependent, late responders to ionizing radiation. Source: Supplementary Table C. Study organism: Mus musculus.
18 genes: MAP3K8, DUSP6, LCN2, IRF1, NFKBIB, NFKBIA, CSF1, C19orf48P, NFKB2, TNIP1, MDM2, RELB, BTG2, TNFAIP3, IFNGR2, CXCL3, DUSP16, BIRC3

RASHI_RESPONSE_TO_IONIZING_RADIATION_1
Cluster 1: ATM dependent genes induced at 30 min after ionizing radiation treatment. Source: Supplementary Table A: cluster 1. Study organism: Mus musculus.
39 genes: ADRB2, ATF3, CCDC186, CCT3, CDK4, COL15A1, CWC15, DNAJC17, DUSP1, EGR1, FOS, FOXQ1, G0S2, GADD45A, GSDME, H2AC21, HNRNPLL, HSD11B1, IER2, IER3, JUN, LIN9, PAFAH1B2, PLXNA2, S100A1, SEC23A, SERPINB6, SGK1, SLBP, SLC23A3, SLC2A1, TIMM8A, UTF1, VEGFA, WDR74, WNT4, WWP2, ZAP70, ZFP36

RASHI_RESPONSE_TO_IONIZING_RADIATION_2
Cluster 2: late ATM dependent genes induced by ionizing radiation treatment. Source: Supplementary Table A: cluster 2. Study organism: Mus musculus.
126 genes: CFTR, RNF19B, SOCS2, MGLL, HIVEP2, NGF, DUSP16, BAX, GAB1, GNA13, ACTA2, JUNB, NFKBIZ, CISH, GALC, BTG2, NFKBIA, STXBP1, DUSP6, PCGF2, MDM2, IFNGR2, APAF1, HIPK2, CDKN1A, ZWINT, OR4E2, RELL1, SPOP, MAPKAPK2, GPCPD1, RELA, RHOU, THBS1, KLF5, SINHCAF, TACSTD2, HP, CSF1, RBPJ, CEBPD, STAT3, CLDN4, LAMC2, SOX4, B4GALNT2, SRPRA, RELB, TRDC, SNHG11, SLC7A7, S100A13, CSRP2, MAN2B1, TAGLN2, LCN2, TGIF1, RAB10, C19orf48P, PLSCR1, SLC11A2, HIVEP1, TIMP3, PTPRA, ICAM1, NFE2L2, GNAI3, ALOX12, PLK2, KRTAP6-1, PVR, B4GALNT1, SQSTM1, CXADR, RNPS1, OSER1, CLDN7, CX3CL1, PHLDA3, PKP3, RAB5B, CXCL3, TCF25, TGFB2, SDHAF1, PCP4L1, RLIM, INPP5A, BCL10, BTG1, ATF3, DENND2B, LGALS3, TUBB2A, TRIB3, N4BP1, ANXA1, TRAF3, KRT19, NFKB2, PDE4B, DSC2, NFKBIB, KLF6, WWTR1, MAP3K8, IRF1, TNIP1, IRF6, CD14, ERBB3, VPS37B, DENND5A, CAPN3, EDN1, TNFAIP3, NFE2L1, OCLN, BIRC3, KLF4, KLF10, GJB5, SPRR1A, PRSS23, RBMX, RNF19A

RASHI_RESPONSE_TO_IONIZING_RADIATION_3
Cluster 3: genes activated by ionizing radiation regardless of ATM status. Source: Supplementary Table A: cluster 3. Study organism: Mus musculus.
46 genes: ABCC1, ACTB, ACVR2B, AKAP8, APC, AR, CAND1, CREB1, CUEDC1, EIF4EBP2, EPS15, FBRS, FIGNL1, HOXA6, IGKC, IHH, IMPA2, MAPK8IP3, MICOS13, NFIX, NINJ1, PCSK4, PDGFB, PIAS3, POLR2A, PRB1, ROGDI, SART3, SETD6, SFPQ, SH2B1, SNW1, SPR, TAF1C, TIMCC, TNNI3, TRABD, TULP1, UBE2H, ULK1, USP19, WDR45B, WWC1, XRCC1, YLPM1, ZNF358

RASHI_RESPONSE_TO_IONIZING_RADIATION_4
Cluster 4: genes repressed by ionizing radiation regardless of ATM status. Source: Supplementary Table A: cluster 4. Study organism: Mus musculus.
48 genes: FOXL1, ATP4A, HLA-DOB, MFSD1, CPS1, ZAP70, DCTPP1, HERC4, H2AX, ATP2A2, LGALSL, SEMA4D, SF3A3, MNDA, SRP19, RAB7A, GPC4, GIMAP1, BBS9, DNAAF5, IFIT3, YWHAG, FAM114A2, JPH3, BCL2L11, SOX2, E2F8, MTPN, HMGCS1, BASP1, PYGB, IFI16, IRGM, CA8, HMGB2, RAD23B, RMC1, IL27RA, PLK4, GMFG, LIFR, PRKAR2A, SP100, IL7R, UBAP2L, RGS19, KNOP1, DYNLT2

RASHI_RESPONSE_TO_IONIZING_RADIATION_5
Cluster 5: early responding genes activated in ATM deficient but not in the wild type tissues. Source: Supplementary Table A: cluster 5. Study organism: Mus musculus.
136 genes: RNF225, COL13A1, MRPL17, GRB10, ACBD6, USP7, CYTH3, BMPR1A, PPP1R3C, RAP2B, EEF1A2, CYP2C8, CD93, CHAF1B, NACC2, ADORA2A, SH3BP5, TOMM34, CRK, BCAS2, STC2, SURF6, GPR33, CNOT6L, GAS7, TDO2, IGLL5, F2RL1, EIF2AK2, SPATA6, DLAT, DNAJB4, HERC2, VHL, DNAJC5, SHMT1, EXOSC8, MAP4K4, VAMP2, F5, ZBTB47, LLGL2, CASP8, NFIA, ANG, PDE8A, CDC6, CIB1, PALM2AKAP2, FRAT1, THBS2, SMARCC1, SH3GL3, PIK3R1, ZNF787, RNF7, GSTM5, URM1, NCOA2, PAK3, IQGAP3, KSR1, FAM53A, ADCY9, ETFBKMT, KRT12, DPPA4, PCSK5, CFHR1, INHBA, ANP32A, ZFP30, DEAF1, UCHL5, SIRAL1, SMR3B, TAF1B, INHBC, DDX41, KCNJ8, TXNRD2, AP5S1, PEX5, KLF13, GALT, CPOX, SERPINE1, CD180, R3HDM1, TMEM229B, SERPINB9, RCC1, ATN1, CSNK2A1, ATP13A3, EVI5, PAX1, P4HB, FASTK, RXYLT1, TMEM170A, DNAJB2, SLMAP, GIPC2, PRLR, PRICKLE4, PELO, GALE, CYP2A6, MAP3K4, NAA40, DNMT3A, EMCN, EPHA4, GADD45G, TCF20, NFIX, ESYT3, F7, CHTF8, PLK1, DPT, ERI2, MAP3K7, SNX17, COL14A1, EPB41, DSG2, ZBTB14, TFAP2A, HSDL2, DAB2IP, WDR75, PREPL, LARP7, INVS

RASHI_RESPONSE_TO_IONIZING_RADIATION_6
Cluster 6: late responding genes activated in ATM deficient but not in the wild type tissues. Source: Supplementary Table A: cluster 6. Study organism: Mus musculus.
100 genes: ACIN1, ADH1A, ALDOA, ALDOC, ASH1L, BAG6, BMAL1, BRD1, BRIX1, C9orf40, CCL15, CCL5, CCL8, CCNJ, CCR2, CD48, CD79B, CFP, CSF2RA, CUL2, CXCL13, CXCL9, CXCR4, DDX18, DDX52, EIF4EBP2, EMP3, EVI2A, FAS, FCGR2B, FERMT3, FMNL1, GBP2, GRK2, HHEX, HTR1D, IFIT1B, IFITM3, IGHG1, IGHG3, IGHM, IGHV1-24, IGHV1-69, IGHV1-69-2, IGHV2-26, IGHV3-43, IGKV1-27, IGKV1-9, IGKV1D-43, IGKV2D-29, IGKV2D-30, IGKV4-1, IGKV5-2, IGLC1, IGLV1-50, IGLV2-18, IGLV4-69, IKZF1, IL18R1, IL1R2, INCENP, KNG1, LAPTM5, LYZ, MAZ, MBTD1, MIR142, MRPL41, MS4A1, MSC, NONO, PDE7A, PIP4K2A, PLEKHO1, PSMB9, PTP4A3, PTPRC, RAD51AP1, RHOH, RNASE1, RNF38, RRP7A, S100A8, S100A9, SAAL1, SEC61A2, SELPLG, SLC38A4, SLC66A3, SLFN12, SLPI, SUGT1, TCF25, TMEM70, TYROBP, UBD, UNC93B1, ZCCHC3, ZNF653, ZNF688
